# ZNF527 (zinc finger protein 527)

Organism: Homo sapiens
Source: ChEA3 tissue library, ovary
Content: genes co-expressed with the factor in samples of this tissue

Co-expressed genes (300):
ZC3H8, ZBTB8B, SLC14A2, MARVELD3, OAZ3, RP11-208P4.1, SLC2A5, MISO1, VENTX, AL645728.1, RP13-347D8.7, RP11-551L14.4, PCDH11X, KIR3DX1, GPR155, LRRC57, RP11-404K5.2, AL121578.7, BCLAF1P1, FYB2, AC109344.1, AC012454.4, TSGA13, PIEZO1P2, C11orf87,
NLGN4Y, DNAJC18, DNAJA1P4, RPS20P21, OR13C6P, ICE2P1, AC005105.2, MARVELD2, RP11-736I10.2, RP11-20P5.2, AC020915.2, RPS15AP6, RP11-438O11.1, YWHAZP7, CFAP97D1, RP11-153M7.3, CDC20B, CHCHD2P8, MYL12AP1, CTD-2509G16.3, RP11-209M4.1, CHTF8P1, MSL3, ATP5F1AP3, PCP2,
CNDP1, WHAMMP3, RP11-536C10.1, VPS4B, CYP4F29P, THPO, AC092638.2, KLLN, RP11-252A24.2, RP11-457D20.2, SDHCP1, ABC13-47656900H15.1, OR2S1P, SDCBPP3, DCLK3, GVQW1, LYPLA1P3, RP11-333E13.4, NGB, PRSS50, CASP16P, NPM1P2, CYP2T3P, OR7D2, GBX1,
AC004980.9, VN1R78P, SHKBP1, GABRA1, MTCYBP13, HCG22, RP11-22C11.1, PPP1R11, NWD1, ATP9B, TCAM1P, UBE2D3P3, PNPLA4, RP11-561N12.1, EFCAB9, RNF125, CFAP52, PUS10, NPM1P10, BTBD7P1, ZNF225, POLB, GYG2P1, RP4-718P11.1, DEPDC4,
KHDC1, TOB2P1, SPACA9, AC111200.2, AL353898.1, LINC00933, OR7E125P, SCD5, CICP13, RP11-382D8.5, PNLIPRP1, HSP90B2P, FAM221A, RP5-859M6.1, PRXL2C, CTD-2007N20.1, KCTD19, TVP23C, AC000095.12, CHGB, KRT18P5, USP37, MRAP2, SPATA21, ZNF713,
CTD-2116N17.1, RPS2P35, AC008072.1, ZBTB8A, CFAP299, CTD-2410N18.5, RP11-169L17.3, PIGA, RP3-486I3.4, PHF7, SAG, TCTN1, ZNF285BP, STON1-GTF2A1L, TMEM212, RBFOX3, CYP3A5, CDH7, SLC24A4, OR2T29, RP1-179P9.3, JAM2, ZSCAN5A, RILPL2, IGHV7-56,
ADAMTS4, TBC1D8B, C17orf75, CCDC122, CSTL1, ZNF132, ZNF772, IHO1, TIPE3, ZNF674, C2orf69, AL354828.2, ZNF556, GABRP, METTL2B, KLRD1, ACOT11, AC010980.2, AC016712.1, ASB3, MRPS17P1, GOLGA6L1, ICA1, ZNF587, GSG1,
CCDC90B, PHACTR3, SLC4A8, ZNF506, IL5RA, KRT18P58, RP11-574F21.3, PLCD4, USP33, RP11-274B21.1, MORC4, WFDC1, ZNF554, DPPA4, OLA1P3, SSTR2, MAP1LC3A, ZSCAN30, KRT18P26, WDPCP, ZNF605, TRIM72, SNRNP35, RP11-74M13.4, NEGR1,
ZNF585B, THAP6, CPLX3, RP5-1198O20.5, ASTN2, RP1L1, RP11-286N22.8, SLC28A2, SERTAD4BP, MTND5P17, RP11-179H18.5, KLF8, RP11-259G18.2, SKINT1L, ODF2L, SP5, NOPCHAP1, NTRK3, HNRNPA1P54, EXOC5P1, NPFFR1, OR7E94P, RUNDC1, RP11-226E21.4, AC019109.1,
GLCCI1, CCDC125, CDKL5, PCDHA4, MTCO3P12, SLC35E3, MYO3A, ZNF844, ERVFRD-3, CEP76, TMEM45A, EFCAB11, TRAPPC2, RP11-797H7.1, ZP3, TSLIG3C, MIPOL1, HELB, ZC3H11D, KRABD5, RPS6KA5, VWA5B1, MYOZ3, RPAP2, REXO1L1P,
RP11-44F14.1, TPCN1, TRIM22, ATP1B4, WWOX, PPM1B, ALG11, RASGEF1B, MTND5P18, ZNF546, KPNA5, AC013474.4, RPS6P20, GLP1R, AP4S1, PIPSL, PTPRT, BRD3OS, HLA-V, PRKN, ZNF347, RP11-30B1.1, NPM1P46, MTO1, GTF2IP12,
CSRP3, AC092933.4, CD1E, DCAF17, SEPTIN7P2, SLC25A34, RP11-788M5.3, NUPR1, MYLK3, KIAA1328, RP11-571F15.2, BET1, PPP4R3C, RP11-307A17.2, POU2AF1, HSD17B7P2, HAUS8, ADGRD2, AC144838.2, BLOC1S6, NEDD4, TMEM182, OPHN1, RBM6, MAB21L3
